# triglyceride catabolic process

Organism: Homo sapiens
Source: Harmonizome dataset GO Biological Process Annotations 2025
Set type: biological process
Association: gene-biological process associations from curated gene annotations
Measurement: association by literature curation

The chemical reactions and pathways resulting in the breakdown of a triglyceride, any triester of glycerol. (Gene Ontology, GO_0019433)

Genes (17):
- APOA5 (apolipoprotein A5)
- APOC3 (apolipoprotein C3)
- GPIHBP1 (glycosylphosphatidylinositol anchored high density lipoprotein binding protein 1)
- LIPC (lipase C, hepatic type)
- LIPE (lipase E, hormone sensitive type)
- LIPG (lipase G, endothelial type)
- LPL (lipoprotein lipase)
- PM20D1 (peptidase M20 domain containing 1)
- PNLIP (pancreatic lipase)
- PNLIPRP1 (pancreatic lipase related protein 1)
- PNLIPRP2 (pancreatic lipase related protein 2 (gene/pseudogene))
- PNLIPRP3 (pancreatic lipase related protein 3)
- PNPLA1 (patatin like domain 1, omega-hydroxyceramide transacylase)
- PNPLA2 (patatin like domain 2, triacylglycerol lipase)
- PNPLA3 (patatin like domain 3, 1-acylglycerol-3-phosphate O-acyltransferase)
- PNPLA4 (patatin like domain 4, phospholipase and triacylglycerol lipase)
- PNPLA5 (patatin like domain 5, triacylglycerol lipase)

Link: http://amigo.geneontology.org/amigo/term/GO:0019433
